Organism: Homo sapiens
Source: Harmonizome dataset CTD Gene-Disease Associations
Set type: disease
Association: gene-disease associations by manual literature curation
Measurement: association by literature curation

Genes (1):
HLA-DRB1

Gene list: Typhoid Fever
A primary bacterial infectious disease that is a communicable systemic illness, has_material_basis_in Salmonella enterica subsp enterica serovar Typhi, which is transmitted_by ingestion of food or water contaminated with the feces of an infected person. The infection has_symptom fever, has_symptom diarrhea, has_symptom prostration, has_symptom headache, has_symptom splenomegaly, has_symptom liver enlargement, has_symptom eruption of rose-colored spots, and has_symptom leukopenia. (Human Disease Ontology, DOID_13258)
Link: http://ctdbase.org/detail.go?type=disease&acc=MESH:D014435
